Disease: breast disease
Species: Drosophila melanogaster
Database: Alliance of Genome Resources disease annotations
Description: A disease of anatomical entity that is located in the breast.
Identifier: DOID:3463
Synonyms: breast diseases; endocrine breast disease; endocrine breast diseases
Parent terms: is a skin disease
Child terms with annotated genes: ulnar-mammary syndrome (1); mastitis (3); gynecomastia (9); Breast Neoplasms (384)
Further genes annotated only to more specific terms: 336
Evidence codes: IEA electronic annotation

Associated genes (61):
- Akt (Akt kinase): marker via orthology, IEA based on AKT1 (Hsa) | implicated via orthology, IEA based on AKT1 (Hsa)
- alpha-Cat (alpha Catenin): marker via orthology, IEA based on CTNNA1 (Hsa)
- arm (armadillo): marker via orthology, IEA based on CTNNB1 (Hsa); IEA based on JUP (Hsa); IEA based on CTNNB1 (Hsa), JUP (Hsa) | implicated via orthology, IEA based on JUP (Hsa)
- CG10226 (uncharacterized protein): implicated via orthology, IEA based on ABCB1 (Hsa)
- CG12951 (uncharacterized protein): marker via orthology, IEA based on KLK10 (Hsa)
- CG16749 (uncharacterized protein): marker via orthology, IEA based on KLK10 (Hsa)
- CG16998 (uncharacterized protein): marker via orthology, IEA based on KLK10 (Hsa)
- CG32270 (uncharacterized protein): marker via orthology, IEA based on KLK10 (Hsa)
- CG32271 (uncharacterized protein): marker via orthology, IEA based on KLK10 (Hsa)
- CG32277 (uncharacterized protein): marker via orthology, IEA based on KLK10 (Hsa)
- CG33177 (uncharacterized protein): marker via orthology, IEA based on PTGES (Hsa)
- CG33178 (uncharacterized protein): marker via orthology, IEA based on PTGES (Hsa)
- CG3795 (uncharacterized protein): marker via orthology, IEA based on KLK10 (Hsa)
- Crk (Crk oncogene): marker via orthology, IEA based on CRKL (Hsa)
- croc (crocodile): implicated via orthology, IEA based on FOXC1 (Hsa)
- CycD (Cyclin D): implicated via orthology, IEA based on CCND1 (Hsa); IEA based on CCND2 (Hsa), CCND3 (Hsa) | marker via orthology, IEA based on CCND1 (Hsa)
- Det (Deterin): marker via orthology, IEA based on BIRC5 (Hsa)
- Dif (Dorsal-related immunity factor): implicated via orthology, IEA based on RELA (Hsa)
- dl (dorsal): implicated via orthology, IEA based on RELA (Hsa)
- eg (eagle): implicated via orthology, IEA based on ESR1 (Hsa)
- Egfr (Epidermal growth factor receptor): implicated via orthology, IEA based on ERBB4 (Hsa); IEA based on ERBB2 (Hsa); IEA based on ERBB3 (Hsa), ERBB4 (Hsa) | marker via orthology, IEA based on ERBB2 (Hsa), ERBB3 (Hsa), ERBB4 (Hsa); IEA based on ERBB2 (Hsa)
- enok (enoki mushroom): marker via orthology, IEA based on KAT6A (Hsa)
- Fak (Focal adhesion kinase): marker via orthology, IEA based on PTK2 (Hsa)
- inaC (inactivation no afterpotential C): marker via orthology, IEA based on PRKCA (Hsa)
- kay (kayak): marker via orthology, IEA based on FOSL1 (Hsa)
- Kdm4A (Lysine demethylase 4A): marker via orthology, IEA based on KDM4C (Hsa) | implicated via orthology, IEA based on KDM4C (Hsa)
- Kdm4B (Lysine demethylase 4B): marker via orthology, IEA based on KDM4C (Hsa) | implicated via orthology, IEA based on KDM4C (Hsa)
- Kdm5 (Lysine demethylase 5): marker via orthology, IEA based on KDM5B (Hsa)
- Mad1 (Mitotic arrest-deficient 1): implicated via orthology, IEA based on MAD1L1 (Hsa)
- MCPH1 (Microcephalin): marker via orthology, IEA based on MCPH1 (Hsa)
- Mdr49 (Multi drug resistance 49): implicated via orthology, IEA based on ABCB1 (Hsa)
- Mdr50 (Multi drug resistance 50): implicated via orthology, IEA based on ABCB1 (Hsa)
- Mdr65 (Multi drug resistance 65): implicated via orthology, IEA based on ABCB1 (Hsa)
- Mgstl (Microsomal glutathione S-transferase-like): marker via orthology, IEA based on PTGES (Hsa)
- Mi-2 (Mi-2): marker via orthology, IEA based on CHD4 (Hsa)
- Mkk4 (MAP kinase kinase 4): implicated via orthology, IEA based on MAP2K4 (Hsa)
- Myc (Myc): implicated via orthology, IEA based on Myc (Rno)
- Np (Notopleural): marker via orthology, IEA based on ST14 (Hsa)
- p53 (p53): implicated via orthology, IEA based on TP53 (Hsa)
- Pak (p21-activated kinase): implicated via orthology, IEA based on PAK2 (Hsa)
- PCNA (Proliferating cell nuclear antigen): marker via orthology, IEA based on PCNA (Hsa)
- PCNA2 (Proliferating cell nuclear antigen 2): marker via orthology, IEA based on PCNA (Hsa)
- Pkc53E (Protein C kinase 53E): marker via orthology, IEA based on PRKCA (Hsa)
- Pvr (PDGF- and VEGF-receptor related): marker via orthology, IEA based on FLT1 (Hsa), KIT (Hsa); IEA based on KIT (Hsa)
- rad50 (rad50): implicated via orthology, IEA based on RAD50 (Hsa)
- Ras85D (Ras oncogene at 85D): implicated via orthology, IEA based on KRAS (Hsa)
- Rbf2 (Retinoblastoma-family protein 2): marker via orthology, IEA based on RB1 (Hsa) | implicated via orthology, IEA based on RB1 (Hsa)
- Sb (Stubble): marker via orthology, IEA based on ST14 (Hsa)
- Shmt (Serine hydroxymethyl transferase): implicated via orthology, IEA based on SHMT1 (Hsa)
- sima (similar): marker via orthology, IEA based on HIF1A (Hsa)
- Sod1 (Superoxide dismutase 1): marker via orthology, IEA based on Sod1 (Rno)
- Sod2 (Superoxide dismutase 2 (Mn)): implicated via orthology, IEA based on SOD2 (Hsa)
- Sod3 (Superoxide dismutase 3): marker via orthology, IEA based on Sod1 (Rno)
- Src42A (Src oncogene at 42A): implicated via orthology, IEA based on SRC (Hsa)
- St1 (Sulfotransferase 1): implicated via orthology, IEA based on SULT1A1 (Hsa)
- St3 (Sulfotransferase 3): implicated via orthology, IEA based on SULT1A1 (Hsa)
- Stat92E (Signal-transducer and activator of transcription protein at 92E): marker via orthology, IEA based on STAT5A (Hsa)
- Timp (Tissue inhibitor of metalloproteases): implicated via orthology, IEA based on TIMP4 (Hsa) | marker via orthology, IEA based on TIMP2 (Hsa)
- Top2 (Topoisomerase 2): implicated via orthology, IEA based on TOP2A (Hsa)
- Xpd (Xeroderma pigmentosum D): implicated via orthology, IEA based on ERCC2 (Hsa)
- XRCC1 (XRCC1): implicated via orthology, IEA based on XRCC1 (Hsa)
